Gene set: chloride channel regulator activity
Species: Homo sapiens
Database: Harmonizome dataset GO Molecular Function Annotations 2015
Description: Modulates the activity of a chloride channel. (Gene Ontology, GO_0017081)
Link: http://amigo.geneontology.org/amigo/term/GO:0017081
Set type: molecular function

Genes (12):
- VAMP8 (vesicle associated membrane protein 8)
- VTI1B (vesicle transport through interaction with t-SNAREs 1B)
- STX7 (syntaxin 7)
- BSND (barttin CLCNK type accessory subunit beta)
- SGK1 (serum/glucocorticoid regulated kinase 1)
- CFTR (CF transmembrane conductance regulator)
- STX8 (syntaxin 8)
- WNK3 (WNK lysine deficient protein kinase 3)
- WNK4 (WNK lysine deficient protein kinase 4)
- NHERF1 (NHERF family PDZ scaffold protein 1)
- STX1A (syntaxin 1A)
- WNK1 (WNK lysine deficient protein kinase 1)
